Organism: Mus musculus
Source: MSigDB 2026.2.Mm, Mammalian Phenotype Ontology

Members (10):
Sharpin, Nkx2-3, Foxp3, Ltb, Tnf, Lta, B3gnt5, Sfn, Map3k14, Nfkb2

Gene list: MP_ABSENT_SPLEEN_MARGINAL_ZONE
absence of the zone between the red and white pulp of the spleen containing numerous macrophages and lymphocytes, and a rich plexus of sinusoids supplied by white pulp arterioles carrying blood-borne antigens
Exact source: MP:0008234
